# endoribonuclease activity, producing 3'-phosphomonoesters

Organism: Homo sapiens
Source: Harmonizome dataset GO Molecular Function Annotations 2015
Set type: molecular function

Catalysis of the hydrolysis of ester linkages within ribonucleic acids by creating internal breaks to yield 3'-phosphomonoesters. (Gene Ontology, GO_0016892)

Genes (8):
- RNASE1 (ribonuclease A family member 1, pancreatic)
- RNASE2 (ribonuclease A family member 2)
- RNASE4 (ribonuclease A family member 4)
- RNASE8 (ribonuclease A family member 8)
- RNASET2 (ribonuclease T2)
- TSEN15 (tRNA splicing endonuclease subunit 15)
- TSEN2 (tRNA splicing endonuclease subunit 2)
- TSEN34 (tRNA splicing endonuclease subunit 34)

Link: http://amigo.geneontology.org/amigo/term/GO:0016892
